Tubulointerstitial Abnormality
Homo sapiens, Harmonizome dataset DisGeNET Gene-Disease Associations

An abnormality that involves the tubules and interstitial tissue of the kidney. (Human Phenotype Ontology, HP_0001969)

Link: https://www.disgenet.org/browser/0/1/0/C4025732
Set type: disease
Association: gene-disease associations curated from genetic association studies
Measurement: genetic association by data aggregation from genome-wide association and other genetic association studies

Genes (16):
RFC2, MT-CO1, GTF2I, CTNS, MT-CO3, MT-ND1, ELN, BAZ1B, TBL2, MT-ND4, MT-CO2, CLIP2, MT-ND6, MT-ND5, GTF2IRD1, LIMK1
